snpc-4 (snRNA-activating protein complex subunit 4 homolog) (part 3 of 4)
Caenorhabditis elegans, GTRD 18.06

Method: at least one ChIP-seq meta-cluster of the factor in the promoter, -1000 to +100 bp from the transcription start site

Bound genes, continued:
21ur-8143 21ur-8144 21ur-8146 21ur-8147 21ur-8148 21ur-8149 21ur-8153 21ur-8155 21ur-8156 21ur-8161 21ur-8166 21ur-8167 21ur-8171 21ur-8176 21ur-8179 21ur-8183 21ur-8185 21ur-8187 21ur-8189 21ur-8196 21ur-8199 21ur-8200 21ur-8201 21ur-8202 21ur-8204
21ur-8209 21ur-8210 21ur-8213 21ur-8215 21ur-8216 21ur-8217 21ur-822 21ur-8220 21ur-8222 21ur-8224 21ur-823 21ur-8232 21ur-8233 21ur-8234 21ur-8236 21ur-8239 21ur-8241 21ur-8248 21ur-8254 21ur-8257 21ur-8258 21ur-8259 21ur-826 21ur-8261 21ur-8264
21ur-8265 21ur-8270 21ur-8271 21ur-8274 21ur-8276 21ur-8280 21ur-8281 21ur-8286 21ur-829 21ur-8291 21ur-8294 21ur-8296 21ur-8297 21ur-8304 21ur-8305 21ur-8308 21ur-8310 21ur-8313 21ur-8319 21ur-8320 21ur-8331 21ur-8332 21ur-8333 21ur-8335 21ur-8336
21ur-8337 21ur-8340 21ur-8341 21ur-8344 21ur-8346 21ur-8347 21ur-8348 21ur-835 21ur-8351 21ur-8352 21ur-8354 21ur-8356 21ur-8357 21ur-8359 21ur-836 21ur-8360 21ur-8361 21ur-8362 21ur-8364 21ur-8366 21ur-8367 21ur-8368 21ur-8369 21ur-837 21ur-8370
21ur-8379 21ur-8381 21ur-8382 21ur-8384 21ur-8386 21ur-8393 21ur-8394 21ur-8399 21ur-84 21ur-8402 21ur-8403 21ur-8405 21ur-8413 21ur-8419 21ur-842 21ur-8421 21ur-8423 21ur-8424 21ur-8425 21ur-8427 21ur-843 21ur-8430 21ur-8433 21ur-8436 21ur-8438
21ur-844 21ur-8440 21ur-8441 21ur-8443 21ur-8444 21ur-8447 21ur-8450 21ur-8452 21ur-8453 21ur-8454 21ur-8455 21ur-8456 21ur-8457 21ur-8458 21ur-8459 21ur-8465 21ur-8469 21ur-8470 21ur-8473 21ur-8476 21ur-8477 21ur-848 21ur-8481 21ur-8486 21ur-8487
21ur-8489 21ur-8492 21ur-8493 21ur-8494 21ur-8495 21ur-8496 21ur-850 21ur-8500 21ur-8503 21ur-8504 21ur-8510 21ur-8514 21ur-8517 21ur-852 21ur-8520 21ur-8522 21ur-8523 21ur-8524 21ur-8527 21ur-8532 21ur-8537 21ur-854 21ur-8541 21ur-8542 21ur-8544
21ur-8550 21ur-8554 21ur-8556 21ur-8557 21ur-8559 21ur-856 21ur-8562 21ur-8563 21ur-8564 21ur-8566 21ur-8567 21ur-8569 21ur-857 21ur-8572 21ur-8576 21ur-858 21ur-8581 21ur-8582 21ur-8586 21ur-8588 21ur-859 21ur-8593 21ur-8594 21ur-8599 21ur-8601
21ur-8603 21ur-8604 21ur-8605 21ur-8609 21ur-8610 21ur-8612 21ur-8613 21ur-8614 21ur-8618 21ur-862 21ur-8620 21ur-8621 21ur-8627 21ur-8633 21ur-8636 21ur-8637 21ur-8638 21ur-864 21ur-8642 21ur-8644 21ur-8646 21ur-8647 21ur-8649 21ur-865 21ur-8658
21ur-866 21ur-8660 21ur-8663 21ur-8664 21ur-8666 21ur-8667 21ur-8669 21ur-867 21ur-8675 21ur-868 21ur-8680 21ur-8684 21ur-8689 21ur-869 21ur-8690 21ur-8695 21ur-8696 21ur-8698 21ur-8706 21ur-8707 21ur-871 21ur-8710 21ur-8711 21ur-8712 21ur-8713
21ur-8715 21ur-8716 21ur-8717 21ur-8720 21ur-8724 21ur-8726 21ur-8732 21ur-8733 21ur-8735 21ur-8736 21ur-8739 21ur-8744 21ur-8747 21ur-8748 21ur-8749 21ur-8751 21ur-8754 21ur-8757 21ur-876 21ur-8761 21ur-8765 21ur-8766 21ur-8768 21ur-8769 21ur-8770
21ur-8776 21ur-8777 21ur-8780 21ur-8782 21ur-8783 21ur-8784 21ur-8786 21ur-8789 21ur-8790 21ur-8793 21ur-8794 21ur-8796 21ur-8798 21ur-880 21ur-8802 21ur-8805 21ur-8807 21ur-881 21ur-8816 21ur-8817 21ur-882 21ur-8822 21ur-8829 21ur-8831 21ur-8832
21ur-8833 21ur-8834 21ur-8837 21ur-8842 21ur-8844 21ur-8845 21ur-8846 21ur-8848 21ur-8850 21ur-8851 21ur-8855 21ur-8859 21ur-8860 21ur-8862 21ur-8865 21ur-8868 21ur-8870 21ur-8875 21ur-888 21ur-8887 21ur-8888 21ur-8889 21ur-889 21ur-8891 21ur-8893
21ur-8894 21ur-8895 21ur-8899 21ur-890 21ur-8902 21ur-8903 21ur-891 21ur-8911 21ur-8912 21ur-8917 21ur-892 21ur-8920 21ur-8924 21ur-8925 21ur-8926 21ur-8927 21ur-8929 21ur-893 21ur-8934 21ur-8935 21ur-8936 21ur-8938 21ur-8948 21ur-8949 21ur-895
21ur-8950 21ur-8952 21ur-8953 21ur-8955 21ur-8956 21ur-8959 21ur-896 21ur-8961 21ur-8964 21ur-897 21ur-8970 21ur-8971 21ur-8973 21ur-8974 21ur-8976 21ur-8979 21ur-8982 21ur-8983 21ur-8985 21ur-8994 21ur-8999 21ur-9 21ur-90 21ur-9001 21ur-9002
21ur-9003 21ur-9005 21ur-9007 21ur-9011 21ur-9015 21ur-9016 21ur-902 21ur-9020 21ur-9022 21ur-9027 21ur-9030 21ur-9031 21ur-9033 21ur-9037 21ur-9040 21ur-9042 21ur-9046 21ur-9048 21ur-9053 21ur-9062 21ur-9066 21ur-9067 21ur-907 21ur-9070 21ur-9072
21ur-9074 21ur-9075 21ur-9077 21ur-9079 21ur-908 21ur-9086 21ur-9087 21ur-9088 21ur-9091 21ur-9092 21ur-9096 21ur-9099 21ur-91 21ur-910 21ur-9100 21ur-9101 21ur-9102 21ur-9107 21ur-9109 21ur-9112 21ur-9115 21ur-9120 21ur-9125 21ur-9126 21ur-9130
21ur-9131 21ur-9138 21ur-9139 21ur-914 21ur-9146 21ur-9149 21ur-9150 21ur-9154 21ur-9155 21ur-9160 21ur-9161 21ur-9163 21ur-9166 21ur-9167 21ur-9171 21ur-9173 21ur-9178 21ur-9179 21ur-9182 21ur-9186 21ur-9187 21ur-9192 21ur-9194 21ur-9196 21ur-9199
21ur-92 21ur-920 21ur-9200 21ur-9205 21ur-9206 21ur-9208 21ur-921 21ur-9210 21ur-9212 21ur-9215 21ur-9216 21ur-9217 21ur-922 21ur-9220 21ur-9221 21ur-9222 21ur-9223 21ur-9224 21ur-9228 21ur-923 21ur-9231 21ur-9234 21ur-924 21ur-9243 21ur-9245
21ur-9248 21ur-925 21ur-9253 21ur-9254 21ur-9259 21ur-9260 21ur-9265 21ur-9268 21ur-9269 21ur-927 21ur-9272 21ur-9279 21ur-9280 21ur-9281 21ur-9284 21ur-9286 21ur-9288 21ur-929 21ur-9291 21ur-9292 21ur-9293 21ur-9308 21ur-9312 21ur-9313 21ur-9314
21ur-9315 21ur-9317 21ur-932 21ur-9322 21ur-9325 21ur-9327 21ur-9330 21ur-9333 21ur-9335 21ur-934 21ur-9346 21ur-9347 21ur-9348 21ur-9349 21ur-935 21ur-9354 21ur-9357 21ur-936 21ur-9361 21ur-9363 21ur-937 21ur-9370 21ur-9375 21ur-9377 21ur-938
21ur-9382 21ur-9385 21ur-9392 21ur-9396 21ur-9397 21ur-94 21ur-9400 21ur-9402 21ur-941 21ur-9411 21ur-9412 21ur-9414 21ur-9417 21ur-942 21ur-9420 21ur-9426 21ur-9428 21ur-9431 21ur-9434 21ur-9435 21ur-9437 21ur-944 21ur-9445 21ur-9447 21ur-9448
21ur-9449 21ur-945 21ur-9451 21ur-9452 21ur-9456 21ur-9460 21ur-9463 21ur-9467 21ur-9470 21ur-9471 21ur-9479 21ur-948 21ur-949 21ur-9491 21ur-9493 21ur-9494 21ur-9496 21ur-9497 21ur-9499 21ur-9502 21ur-9513 21ur-9514 21ur-9516 21ur-9521 21ur-9523
21ur-9524 21ur-9526 21ur-9527 21ur-9529 21ur-9530 21ur-9532 21ur-9535 21ur-9536 21ur-9538 21ur-9540 21ur-9541 21ur-9546 21ur-9548 21ur-955 21ur-9555 21ur-9558 21ur-9561 21ur-9567 21ur-9568 21ur-9569 21ur-9571 21ur-9574 21ur-9575 21ur-9576 21ur-9578
21ur-9581 21ur-9582 21ur-9586 21ur-959 21ur-9590 21ur-9598 21ur-96 21ur-960 21ur-9602 21ur-9603 21ur-9605 21ur-9608 21ur-9610 21ur-9615 21ur-9617 21ur-9618 21ur-9620 21ur-9622 21ur-9625 21ur-9627 21ur-9629 21ur-963 21ur-9637 21ur-964 21ur-9640
21ur-9650 21ur-9653 21ur-9658 21ur-9663 21ur-9669 21ur-9671 21ur-9674 21ur-9675 21ur-9678 21ur-968 21ur-9682 21ur-9683 21ur-9687 21ur-969 21ur-9690 21ur-9694 21ur-9696 21ur-9697 21ur-970 21ur-9700 21ur-9702 21ur-9706 21ur-9707 21ur-9710 21ur-9713
21ur-9718 21ur-9721 21ur-9722 21ur-9726 21ur-9727 21ur-9729 21ur-9733 21ur-9735 21ur-9736 21ur-9738 21ur-9744 21ur-9745 21ur-9747 21ur-9748 21ur-9755 21ur-976 21ur-9763 21ur-9764 21ur-9765 21ur-9767 21ur-977 21ur-9773 21ur-9778 21ur-9780 21ur-9781
21ur-9782 21ur-9784 21ur-9789 21ur-979 21ur-9790 21ur-9791 21ur-9796 21ur-9799 21ur-9801 21ur-9803 21ur-9807 21ur-9809 21ur-981 21ur-9813 21ur-9818 21ur-9825 21ur-9826 21ur-9827 21ur-9829 21ur-983 21ur-9830 21ur-9831 21ur-9833 21ur-9835 21ur-9843
21ur-9847 21ur-9848 21ur-9849 21ur-9851 21ur-9853 21ur-9854 21ur-9856 21ur-9859 21ur-986 21ur-9863 21ur-9865 21ur-9868 21ur-9871 21ur-9874 21ur-9876 21ur-988 21ur-9880 21ur-9882 21ur-9883 21ur-9887 21ur-989 21ur-9896 21ur-9897 21ur-99 21ur-9907
21ur-991 21ur-9910 21ur-9911 21ur-9916 21ur-9917 21ur-9920 21ur-9922 21ur-9925 21ur-9928 21ur-993 21ur-9930 21ur-9931 21ur-9934 21ur-9937 21ur-9939 21ur-994 21ur-9940 21ur-9943 21ur-9944 21ur-9946 21ur-9948 21ur-9952 21ur-9958 21ur-996 21ur-9961
21ur-9966 21ur-9971 21ur-9973 21ur-9974 21ur-9975 21ur-9979 21ur-9984 21ur-9988 21ur-9989 21ur-9991 21ur-9994 2RSSE.4 aagr-2 aagr-3 aakb-2 aakg-5 aars-1 aars-2 aat-3 abce-1 abcf-1 abcf-2 abcf-3 abhd-11.2 abhd-12
abhd-3.2 abhd-5.2 abtm-1 abu-5 acaa-2 acbp-6 acdh-11 acdh-13 acdh-7 acdh-9 acin-1 acl-1 acl-6 aco-1 aco-2 acox-3 acp-7 acs-13 acs-19 acs-2 acs-4 act-1 act-2 act-4 acy-1
acy-3 adh-5 adm-2 adr-1 ads-1 adss-1 afmd-2 agef-1 agl-1 agt-1 agt-2 AH9.7 aha-1 ahcy-1 ahsa-1 ain-1 aip-1 aipl-1 air-1 air-2 ajm-1 aka-1 akap-17A akir-1 akt-2
aldo-2 alg-1 alg-2 alg-5 algn-10 algn-13 algn-14 algn-5 algn-6 alh-1 alh-12 alh-6 alh-8 alh-9 allo-1 alx-1 aly-2 ama-1 aman-2 amph-1 anat-1 angl-1 ani-1 anmt-1 anmt-2
anoh-2 anr-3 anr-36 anr-43 anr-45 anr-55 ant-1.1 apa-2 apb-1 apm-1 apm-3 app-1 aps-1 aps-2 aps-3 aqp-10 aqp-9 arf-1 arf-5 arf-6 ari-1.1 ari-1.4 arid-1 arl-8 arp-1
arp-11 arrd-19 arrd-20 arrd-21 arv-1 arx-2 arx-3 arx-4 arx-6 arx-7 asb-2 asd-1 asg-1 asg-2 ash-2 asna-2 asp-19 atad-3 atf-4 atf-6 atf-7 atfs-1 atg-16.1 atg-16.2 atg-18
atg-3 atg-4.1 atg-9 atgp-1 atgp-2 athp-1 atm-1 atp-1 atp-2 atp-3 atp-4 atp-5 attf-2 attf-3 attf-6 atx-2 B0001.2 B0001.7 B0024.11 B0034.8 B0035.15 B0035.18 B0035.19 B0035.21 B0035.3
B0041.5 B0041.8 B0041.9 B0205.12 B0205.8 B0205.9 B0207.6 B0212.7 B0212.t1 B0228.1 B0228.6 B0228.7 B0228.t1 B0244.10 B0244.t1 B0244.t2 B0244.t3 B0250.15 B0250.19 B0250.5 B0261.6 B0261.7 B0272.3 B0280.21 B0280.22
B0280.9 B0284.3 B0303.4 B0336.12 B0336.7 B0344.3 B0344.4 B0344.5 B0344.t1 B0344.t2 B0344.t3 B0348.10 B0348.9 B0350.t1 B0361.11 B0361.13 B0361.3 B0365.10 B0393.10 B0393.12 B0395.10 B0395.3 B0395.t1 B0410.3 B0412.6
B0412.7 B0432.10 B0457.2 B0464.6 B0464.9 B0491.11 B0491.6 B0491.t1 B0491.t2 B0495.9 B0507.2 B0511.12 B0511.17 B0513.4 B0513.t1 B0523.6 B0524.6 B0546.4 B0547.34 baf-1 bag-1 bath-36 bath-42 bbln-1 bcl-7
bcmo-2 bcs-1 best-20 best-21 bet-2 bir-1 bir-2 bli-6 blmp-1 bltp-3B bmk-1 bmy-1 bop-1 bra-1 bra-2 brc-1 bre-4 bris-1 btb-14 btbd-10 btf-1 bub-1 bub-3 bud-31 bus-17
C01A2.1 C01A2.4 C01B10.48 C01B10.49 C01B10.9 C01B9.5 C01B9.6 C01C4.5 C01F6.15 C01G10.10 C01G10.7 C01G10.9 C01G12.12 C01G8.1 C01G8.10 C02B10.4 C02B4.13 C02B4.3 C02B4.8 C02B4.t1 C02B4.t2 C02C6.10 C02C6.11 C02C6.13 C02C6.9
C02D4.10 C02D4.15 C02D4.8 C02D4.t1 C02F12.t1 C02F5.10 C02F5.15 C03A3.2 C03A3.8 C03A3.t1 C03B1.13 C03B1.16 C03F11.4 C03F11.t1 C03H12.1 C03H5.3 C03H5.5 C04A11.2 C04A11.t1 C04A2.11 C04A2.13 C04A2.16 C04A2.t1 C04C11.8 C04E7.3
C04E7.7 C04E7.t1 C04F2.t1 C04G6.12 C04G6.2 C05B10.15 C05B10.18 C05B10.19 C05B10.20 C05B10.21 C05B5.13 C05C10.3 C05C9.7 C05C9.t1 C05C9.t2 C05D11.13 C05D2.13 C05D2.16 C05D2.17 C05E4.16 C05E7.t1 C05E7.t2 C05E7.t3 C05G5.7 C05G6.4
C05G6.t1 C05H8.3 C05H8.4 C06A1.4 C06A1.9 C06A5.3 C06A6.14 C06A6.2 C06A6.4 C06B3.6 C06B3.7 C06B8.15 C06B8.7 C06B8.t1 C06B8.t2 C06B8.t3 C06E1.13 C06E1.15 C06E4.16 C06E4.20 C06E4.t1 C06E7.95 C06G1.11 C06G1.15 C06G1.t1
C06G1.t2 C06G1.t3 C06G1.t4 C06G4.t1 C07A9.14 C07A9.9 C07D8.6 C07E3.15 C07H6.2 C07H6.9 C08B11.13 C08B6.8 C08D8.3 C08D8.6 C08E8.12 C08F11.13 C08F11.16 C08F11.19 C08F11.2 C08F11.6 C08F11.7 C08F8.13 C08F8.9 C08H9.16 C09B7.2
C09B7.7 C09B7.8 C09B9.80 C09B9.83 C09B9.t1 C09E7.4 C09E7.7 C09G1.2 C09G5.7 C09G9.1 C09H10.11 C09H10.13 C09H10.5 C10C6.8 C10F3.15 C10G8.9 C10G8.t1 C11D2.4 C11E4.8 C11E4.t1 C11G10.1 C11G10.11 C11G10.3 C11G10.t1 C12C8.5
C12C8.t1 C12C8.t2 C12C8.t3 C12C8.t5 C12C8.t6 C12D12.1 C13B4.1 C13F10.6 C13G3.6 C13G3.8 C14A11.6 C14A11.9 C14B1.2 C14B1.3 C14B9.10 C14B9.13 C14B9.14 C14B9.15 C14B9.t1 C14B9.t2 C14C10.8 C14C11.7 C14E2.1 C14E2.5 C14E2.6
C14F11.14 C14F11.16 C14F11.26 C14F11.29 C14F11.31 C14F11.t1 C14F5.10 C14F5.11 C15C6.3 C15C6.5 C15C6.t1 C15C7.12 C15F1.12 C15F1.14 C15F1.15 C15H11.11 C15H11.12 C15H11.16 C16A11.2 C16A3.11 C16B8.t2 C16B8.t3 C16C10.13 C16C10.4 C16C2.7
C16C2.8 C16C2.9 C16C8.17 C16C8.24 C16C8.t1 C16C8.t2 C16D9.10 C16D9.11 C16D9.12 C16D9.13 C16D9.14 C16D9.t2 C16D9.t3 C16H3.3 C16H3.6 C16H3.7 C16H3.t1 C16H3.t2 C17C3.2 C17C3.22 C17C3.23 C17D12.15 C17D12.8 C17D12.t1 C17D12.t2
C17G1.9 C17G10.11 C17G10.14 C17H11.2 C17H11.6 C17H12.2 C17H12.30 C17H12.32 C17H12.33 C17H12.34 C17H12.35 C17H12.36 C18A11.13 C18A11.t1 C18A11.t2 C18A3.12 C18A3.14 C18B12.13 C18B12.4 C18B12.9 C18B2.4 C18B2.5 C18B2.8 C18C4.17 C18D11.3
C18D4.6 C18D4.8 C18D4.t1 C18E9.5 C18F10.7 C18F3.9 C18H7.16 C23G10.1 C23G10.7 C23H4.11 C24D10.4 C24D10.47 C24D10.6 C24F3.2 C24F3.7 C24G6.10 C24G6.12 C24G6.8 C24H11.13 C24H11.2 C24H11.t1 C24H12.4 C25A1.1 C25A1.15 C25A1.16
C25A11.2 C25D7.18 C25F6.1 C25F6.10 C25F6.12 C25F6.15 C25F6.23 C25F6.6 C25F6.t2 C25F6.t3 C25F6.t4 C25F9.10 C25F9.6 C25H3.3 C26B2.7 C26C6.12 C26C6.13 C26C6.14 C26D10.3 C26D10.4 C26E6.16 C26F1.13 C26F1.14 C26F1.3 C26G2.7
C26G2.t1 C26H9A.3 C27A12.12 C27A12.4 C27A12.t1 C27A2.10 C27A2.t1 C27C12.1 C27C12.4 C27D6.14 C27F2.9 C27H5.11 C27H5.9 C27H6.5 C28A5.10 C28A5.11 C28A5.12 C28A5.7 C28A5.t1 C28A5.t2 C28A5.t3 C28G1.10 C28G1.2 C28G1.7 C28G1.9
C28G1.t1 C28G1.t2 C28G1.t3 C28G1.t4 C28G1.t5 C29A12.1 C29E4.13 C29F3.7 C29F7.2 C29F7.9 C29F7.t1 C29F7.t2 C29F7.t3 C29H12.2 C30B5.2 C30C11.14 C30E1.4 C30E1.9 C30E1.t1 C30F2.6 C30H6.9 C31E10.5 C31E10.6 C31H1.98 C31H5.4
C31H5.6 C32A3.7 C32D5.11 C32F10.4 C33A11.2 C33A12.3 C33A12.4 C33B4.4 C33G3.12 C33G3.4 C33G3.t2 C33G3.t3 C34B4.2 C34B7.1 C34C12.11 C34C12.2 C34C12.8 C34C12.9 C34D10.1 C34D10.4 C34D4.4 C34E10.10 C34F6.18 C34F6.7 C34G6.13
C35D10.18 C35D6.5 C35E7.4 C35E7.6 C35E7.t1 C36A4.12 C36B1.16 C36B7.6 C36C9.t2 C36E6.2 C36E8.10 C36E8.11 C37A2.8 C37A2.t1 C37C3.16 C37C3.2 C37C3.9 C37H5.15 C37H5.16 C37H5.5 C38C6.9 C38C6.t1 C39D10.1 C39D10.14 C39D10.17
C39D10.t1 C39D10.t2 C39E9.12 C39F7.5 C39F7.7 C40C9.6 C40C9.7 C40C9.8 C40C9.9 C40C9.t1 C40C9.t2 C40H1.11 C40H5.13 C40H5.t1 C41C4.11 C41C4.14 C41C4.9 C41D11.3 C42C1.12 C42D4.13 C42D4.17 C42D8.14 C42D8.t1 C43G2.25 C43G2.26
C43G2.30 C43G2.t1 C43G2.t2 C44B7.11 C44B7.15 C44B7.17 C44B7.t1 C44C11.3 C44C11.5 C44H9.5 C45B11.8 C45B11.9 C45E5.3 C45G9.11 C45G9.2 C46A5.6 C46C2.12 C46C2.8 C46F11.4 C47A4.1 C47B2.2 C47C12.8 C47D12.2 C47E8.11 C47E8.4
C47F8.9 C47G2.3 C47G2.4 C47G2.6 C48B4.7 C48C5.6 C48C5.t1 C48C5.t2 C48C5.t3 C49A9.10 C49C3.6 C49C3.8 C49F5.t1 C49F8.10 C49G7.10 C49H3.14 C49H3.15 C49H3.3 C50B6.3 C50B8.4 C50E3.5 C50F4.4 C51E3.12 C51F7.3 C51F7.4
C52B11.6 C52E12.t1 C52E4.14 C52E4.7 C52E4.8 C52G5.t1 C53A5.13 C53A5.18 C53B4.3 C53B4.9 C53B7.8 C53C7.6 C53C7.t1 C53C7.t2 C53C7.t3 C53D6.12 C53D6.t1 C53H9.2 C53H9.3 C54D10.10 C54E4.10 C54G4.16 C55A6.1 C55A6.10 C55B7.11
C55C3.3 C56A3.4 C56A3.5 C56C10.15 C56C10.7 C56G3.3 C56G3.t1 C56G7.4 C56G7.t1 cab-1 cacn-1 calf-1 calm-1 cap-1 cap-2 cash-1 casy-1 catp-6 cav-2 cbd-1 cbl-1 cbp-1 ccar-1 ccch-1 ccch-3
ccch-5 ccdc-12 ccdc-47 ccf-1 cchl-1 ccnk-1 ccr-4 cct-1 cct-2 cct-5 cct-6 cct-7 cct-8 ccz-1 CD4.11 CD4.14 CD4.17 CD4.18 CD4.19 cdc-14 cdc-37 cdc-48.1 cdc-5L cdc-6 cdc-73
cdd-2 cdgs-1 cdk-1 cdk-11.2 cdk-12 cdk-2 cdk-4 cdk-5 cdk-7 cdk-9 cdkr-3 cdl-1 cdr-1 cdr-6 cdt-1 cebp-1 cebp-2 cec-5 cec-6 ced-5 ceh-2 ceh-38 ceh-39 ceh-43 ceh-60
ceh-74 ceh-99 cel-1 cept-2 cert-1 cest-13 cest-17 cest-4 cest-5.1 cey-1 cfim-1 cfp-1 cgh-1 cgp-1 chaf-1 chaf-2 chat-1 chc-1 chch-3 chd-7 chil-24 chin-1 chk-1 chmp-7 chs-1
chst-1 ciao-1 ciao-2B cic-1 cids-2 cisd-1 cisd-3.1 citk-1 citk-2 cka-1 ckb-4 ckc-1 cku-80 clc-10 clec-104 clec-123 clec-126 clec-150 clec-169 clec-188 clec-190 clec-194 clec-195 clec-2 clec-254
clec-260 clec-53 clec-57 clec-99 clh-5 clic-1 clp-4 clpp-1 cls-2 clsp-1 clu-1 cmk-1 cmtr-1 cnb-1 cnk-1 cnt-1 coa-3 coa-4 cogc-2 cogc-4 cogc-6 coh-3 coh-4 col-133 col-135
col-137 col-138 col-185 col-2 col-38 col-63 col-71 col-72 col-8 com-1 copa-1 copb-2 copd-1 cope-1 copg-1 copz-1 coq-1 coq-3 cor-1 cox-10 cox-14 cox-4 cox-5A cox-5B cox-6A
cox-6B cox-6C cox-7C cpar-1 cpb-3 cpf-1 cpf-2 cpg-1 cpg-2 cpi-1 cpn-3 cpna-3 cpna-4 cpr-6 cpr-9 cpsf-1 cpt-2 cpz-1 cra-1 crh-1 crh-2 crld-1 crn-7 crt-1 csb-1
csc-1 csn-1 csn-5 csnk-1 csr-1 ctc-3 ctf-4 ctg-2 ctnb-1 cts-1 ctsa-3.1 cul-3 cul-4 cup-14 cup-2 cup-5 cutl-23 cwc-15 cwf-19L1 cwf-19L2 cyb-1 cyb-2.2 cyb-3 cyc-1 cyc-2.1
cye-1 cyk-3 cyk-4 cyk-7 cyl-1 cyld-1 cyn-1 cyn-10 cyn-13 cyn-15 cyn-3 cyn-4 cyn-7 cyp-13A2 cyp-14A4 cyp-25A4 cyp-31A3 cyp-31A5 cyp-33A1 cyp-33C2 cyp-33C6 cyp-33C7 cyp-33C8 cyp-37B1 cyp-43A1
czw-1 D1005.10 D1005.4 D1007.20 D1007.22 D1009.7 D1009.t1 D1009.t2 D1037.1 D1046.11 D1046.16 D1046.6 D1046.t1 D1053.2 D1054.1 D1073.2 D1073.3 D1086.3 D1086.5 D2005.4 D2013.11 D2021.5 D2021.6 D2024.4 D2096.14
D2096.5 D2096.7 dad-1 daf-10 daf-15 daf-16 daf-18 daf-19 daf-22 daf-31 dagl-2 dao-5 dap-1 dars-2 daz-1 dbd-15 dbd-9 dbn-1 dbt-1 dcap-1 dcap-2 dcn-1 dcp-66 dcs-1 ddb-1
ddi-1 ddo-2 ddp-1 ddx-15 ddx-17 ddx-19 denn-4 deps-1 dgat-2 dgk-2 dgn-3 DH11.2 dhc-1 dhhc-1 dhhc-10 dhhc-4 dhhc-6 dhhc-7 dhhc-9 dhs-1 dhs-11 dhs-2 dhs-25 dhs-8 dhs-9
dib-1 did-2 dif-1 din-1 disl-2 dkc-1 dkf-2 DL2.1 DL2.2 dlat-1 dlat-2 dlc-1 dlc-4 dld-1 dli-1 dlk-1 dlst-1 dmd-6 dna-2 dnbp-1 dnc-1 dnc-2 dnc-4 dnj-1 dnj-10
dnj-11 dnj-12 dnj-13 dnj-14 dnj-19 dnj-20 dnj-22 dnj-25 dnj-28 dnj-29 dnj-5 dnj-9 dnsn-1 dohh-1 dot-1.1 dpf-5 dph-2 dph-6 dpm-3 dpsm-1 dpy-18 dpy-23 dpy-26 dpy-27 dpy-30
dpyd-1 drap-1 dre-1 drh-1 droe-4 drp-1 drr-2 dsb-2 dscc-1 dsh-2 dus-2 dvc-1 DY3.10 DY3.11 DY3.12 DY3.8 dyci-1 dyf-13 dyn-1 E01A2.9 E01B7.2 E01F3.3 E01G4.3 E01G4.7 E01H11.t1
E02C12.12 E02D9.1 E02H1.1 E03E2.2 E03E2.t1 E03E2.t2 E03E2.t3 E04F6.6 eaf-1 ears-2 eas-1 eat-16 eat-6 ech-2 ech-5 ecps-1 ecps-2 edc-4 edg-1 eea-1 eef-1A.1 eef-1A.2 eef-1B.1 eef-1B.2 eef-1G
eef-2 eel-1 eelo-1 eelo-2 efk-1 efl-1 efr-3 EGAP1.1 egg-1 egg-4 egg-5 egl-23 egl-27 egl-30 egl-4 egl-44 egl-45 egli-1 ego-1 ego-2 egrh-2 ehbp-1 ehs-1 eif-1 eif-1.A
eif-2Balpha eif-2Bbeta eif-2Bdelta eif-2Bepsilon eif-2beta eif-2Bgamma eif-2D eif-2gamma eif-3.B eif-3.C eif-3.D eif-3.E eif-3.G eif-3.H eif-3.I eif-3.J eif-6 ekl-1 ekl-4 ekl-5 ekl-6 ekl-7 elb-1 elmd-1 elo-1
elo-6 elof-1 emb-1 emb-27 emb-4 emb-5 emc-6 emr-1 emre-1 enee-1 enpl-1 ensa-1 ent-4 ent-6 enu-3.1 enu-3.3 eor-1 eor-2 epc-1 epg-4 epg-5 epg-6 epg-7 epg-8 epn-1
eps-8 ept-1 erfa-1 erfa-3 ergi-3 erh-1 eri-5 erm-1 erp-44.1 ethe-1 etr-1 ets-4 ets-6 evl-14 exoc-7 exoc-8 exos-2 exos-3 exos-4.1 exos-8 exos-9 F01D4.5 F01D5.1 F01D5.12 F01D5.8
F01G12.15 F01G12.t1 F01G4.6 F02C12.1 F02C12.3 F02D10.11 F02D10.12 F02D10.14 F02D10.15 F02D10.t2 F02D10.t3 F02E11.t1 F02E8.4 F02E9.1 F02E9.3 F02E9.5 F02H6.1 F02H6.3 F02H6.4 F02H6.7 F02H6.72 F02H6.t1 F07A11.15 F07C6.4 F07C6.5
F07E5.5 F07F6.8 F07H5.13 F07H5.4 F07H5.5 F08B6.6 F08F1.14 F08F1.19 F08F1.t1 F08F1.t2 F08F3.8 F08F8.10 F08G12.3 F08G2.10 F08G2.11 F08G2.12 F08G2.13 F08G2.15 F08G2.16 F08G2.17 F08G2.4 F08G2.5 F08G2.9 F08G5.15 F08G5.18
F08G5.21 F08G5.3 F08G5.t1 F08G5.t2 F08G5.t3 F08H9.10 F08H9.11 F08H9.14 F09A5.11 F09B12.5 F09B9.7 F09B9.t1 F09B9.t2 F09C3.8 F09C8.2 F09E10.10 F09E10.14 F09E10.16 F09E10.6 F09E5.11 F09E5.18 F09E5.22 F09E5.3 F09E5.9 F09E8.11
F09F7.6 F09G2.14 F09G2.2 F09G8.7 F10C1.16 F10C1.17 F10C1.18 F10C1.t1 F10C1.t2 F10D2.13 F10D7.5 F10E7.12 F10E7.5 F10E9.11 F10E9.4 F10E9.5 F10E9.7 F10F2.12 F10G7.9 F11A1.11 F11A1.t1 F11A1.t2 F11A10.6 F11A10.9 F11A5.14
F11D11.15 F11D11.16 F11D11.19 F11E6.4 F11G11.5 F11H8.6 F11H8.t1 F12D9.13 F12D9.18 F12D9.5 F12D9.7 F12D9.t1 F12D9.t2 F12D9.t3 F12D9.t4 F12D9.t5 F12D9.t6 F12F6.11 F12F6.13 F12F6.14 F12F6.17 F13A7.11 F13A7.14 F13B12.1 F13C5.1
F13C5.2 F13D11.13 F13D11.9 F13D12.5 F13D12.8 F13E6.1 F13G11.145 F13G11.t1 F13G3.10 F13G3.6 F13G3.7 F13H10.11 F13H10.3 F13H10.8 F13H6.7 F13H8.2 F14B4.1 F14B4.4 F14B4.t1 F14B4.t2 F14B6.t1 F14B6.t2 F14B8.t1 F14D1.3 F14D12.10
F14D12.12 F14E5.7 F14E5.8 F14F7.6 F14F7.t1 F14H8.8 F15A8.15 F15A8.17 F15A8.19 F15A8.t1 F15A8.t2 F15B9.14 F15B9.t1 F15D3.t1 F15G9.8 F15G9.9 F15G9.t1 F15G9.t2 F15H9.t1 F16A11.13 F16A11.5 F16A11.7 F16A11.9 F16B12.6 F16G10.6
F17A2.t1 F17A9.4 F17C11.15 F17C11.20 F17C11.24 F17C11.4 F17C8.10 F17E5.2 F17H10.1 F17H10.8 F17H10.t1 F18A1.7 F18A11.10 F18A11.11 F18A11.3 F18A11.8 F18A12.9 F18C5.13 F18C5.14 F18C5.t1 F18G5.t1 F18G5.t2 F18H3.1 F19B10.1 F19B10.13
F19C6.11 F19C6.4 F19D8.2 F19F10.11 F19H6.t1 F19H8.6 F19H8.t1 F20D1.13 F20D1.15 F20D1.3 F20D12.10 F20D12.12 F20G2.7 F20H11.4 F21A3.10 F21A3.3 F21A3.t1 F21A3.t2 F21C10.10 F21C3.6 F21C3.t1 F21D5.7 F21F3.6 F21H7.16 F22B3.16
F22B3.19 F22B5.6 F22B7.15 F22B7.16 F22B7.9 F22B7.t1 F22B7.t2 F22B7.t3 F22B7.t4 F22B7.t5 F22D3.4 F22D3.7 F22D6.8 F22D6.9 F22E12.10 F22E12.6 F22E12.9 F22E5.12 F22E5.13 F22E5.17 F22E5.6 F22F1.10 F22F1.3 F22F1.5 F22F1.6
F22F1.8 F22F1.9 F22F1.t1 F22F1.t2 F22F1.t3 F22F1.t4 F22F1.t5 F22F1.t6 F22F1.t7 F22F1.t8 F22F1.t9 F22F7.7 F22G12.t1 F22H10.6 F22H10.9 F22H10.t1 F23A7.t1 F23D12.t1 F23D12.t2 F23H11.5 F25B4.4 F25D1.11 F25D1.5 F25D7.11 F25D7.9
F25E5.1 F25E5.16 F25E5.8 F25E5.9 F25F2.1 F25F6.2 F25F6.3 F25F6.4 F25F6.t1 F25F6.t2 F25G6.16 F25G6.19 F25G6.9 F25H10.2 F25H10.3 F25H2.12 F25H2.14 F25H2.15 F25H2.16 F25H2.4 F25H8.2 F25H9.7 F26A1.1 F26E4.14 F26E4.16
F26E4.17 F26E4.4 F26E4.7 F26F12.2 F26F12.3 F26F2.7 F26F4.14 F26G1.1 F26H11.4 F27B10.3 F27B10.t1 F27C1.17 F27C1.2 F27D4.4 F27D4.7 F27D9.9 F27E11.6 F28B1.10 F28B1.13 F28C1.1 F28C1.12 F28C10.3 F28C10.5 F28C6.11 F28D1.13
F28F5.11 F28F5.6 F28F8.11 F28F8.12 F28F8.9 F28F8.t2 F28F8.t3 F28F8.t4 F28H6.7 F28H6.8 F28H6.9 F28H6.t1 F28H6.t2 F28H6.t3 F28H6.t5 F28H6.t6 F28H7.3 F29A7.3 F29A7.4 F29A7.6 F29B9.11 F29C4.12 F29C4.9 F29C4.t1 F29D10.6
F29D10.7 F29G6.4 F29G9.10 F30A10.9 F30F8.1 F30H5.4 F31B12.3 F31B12.6 F31B12.t1 F31B9.5 F31B9.6 F31D4.2 F31E8.12 F31E8.13 F31E8.17 F31E8.20 F31E8.6 F31E9.3 F31E9.8 F31E9.t1 F31F4.1 F31F7.5 F31F7.6 F32A11.1 F32A5.8
F32A6.12 F32A6.t1 F32B4.t1 F32B5.7 F32B5.9 F32D1.7 F32D8.13 F32D8.14 F32D8.5 F32E10.10 F32H2.10 F33A8.11 F33A8.4 F33C8.10 F33C8.5 F33C8.7 F33C8.9 F33D11.15 F33D11.t1 F33D11.t2 F33G12.t1 F33H2.3 F34H10.7 F34H10.t1 F35A5.10
F35A5.8 F35A5.t1 F35C11.11 F35C11.5 F35C5.1 F35D11.4 F35D2.16 F35E12.11 F35E12.2 F35E8.10 F35F10.1 F35F10.10 F35F11.4 F35G12.7 F35G2.3 F35H8.10 F35H8.t1 F36A2.7 F36A2.9 F36A4.5 F36D3.1 F36D4.10 F36D4.11 F36D4.4 F36D4.5
F36D4.t2 F36G9.13 F36H1.12 F36H1.13 F36H1.14 F36H1.17 F36H12.14 F36H12.65 F36H12.66 F37A8.7 F37C4.5 F37F2.2 F37F2.4 F38A1.17 F38A1.8 F38A5.2 F38B7.15 F38B7.16 F38B7.3 F38C2.1 F38C2.4 F38E1.6 F38E11.10 F38E11.11 F38E11.14
F38E11.24 F38E11.25 F38E11.9 F38E9.10 F38E9.8 F38E9.t2 F38G1.5 F38G1.t1 F38G1.t2 F38H4.15 F38H4.16 F39B1.4 F39B1.5 F39B1.t1 F39B1.t2 F39B2.14 F39B2.3 F39C12.1 F39D8.3 F39E9.10 F39F10.2 F39G3.3 F39H11.1 F39H2.3 F40A3.3
F40B5.2 F40D4.12 F40D4.16 F40F11.3 F40F11.5 F40F11.6 F40F4.7 F40F8.11 F40F9.14 F40F9.15 F40G12.13 F40G12.14 F40H6.t1 F41A4.3 F41A4.t1 F41D9.15 F41D9.6 F41D9.t1 F41D9.t2 F41D9.t3 F41D9.t4 F41H10.3 F41H10.36 F41H10.4 F42A10.11
F42A10.12 F42A10.5 F42A10.t1 F42A10.t2 F42A6.6 F42A9.8 F42C5.12 F42C5.14 F42C5.16 F42D1.5 F42D1.7 F42D1.t1 F42F12.14 F42F12.t1 F42G10.4 F42G10.t1 F42G2.2 F42G8.16 F43A11.8 F43C9.t1 F43D9.8 F43E12.1 F43E12.6 F43E12.t1 F43E2.1
F43E2.11 F43E2.12 F43G6.16 F43G6.3 F43G6.8 F44A2.10 F44A2.t1 F44A6.7 F44A6.8 F44B9.11 F44B9.8 F44E2.7 F44E2.8 F44E2.9 F44E5.10 F44E5.14 F44E5.16 F44E5.4 F44E5.5 F44E5.6 F44E5.7 F44E5.8 F44E7.13 F44E7.17 F44E7.4
F44E7.5 F44E7.9 F45B8.9 F45E4.6 F45F2.10 F45F2.11 F45G2.12 F45G2.t1 F45H7.11 F45H7.13 F46B6.15 F46C5.9 F46F2.12 F46G11.11 F46G11.14 F46G11.19 F46G11.t1 F46G11.t2 F46H5.2 F46H5.4 F46H6.8 F47B10.11 F47B8.2 F47B8.3 F47C8.4
F47C8.5 F47D12.9 F47E1.13 F47E1.t1 F47F6.15 F47G4.13 F47G4.9 F47G6.t1 F47H4.2 F48A11.4 F48C1.12 F48E3.t1 F48E8.8 F48F7.5 F48F7.6 F48G7.10 F48G7.4 F49C12.12 F49C12.9 F49C5.14 F49C5.15 F49C5.t2 F49C5.t3 F49C5.t4 F49D11.12
F49D11.13 F49D11.t1 F49D11.t2 F49E2.t1 F49E7.3 F49E7.4 F49E7.t2 F49E7.t3 F49F1.17 F49H6.12 F49H6.5 F49H6.8 F52B10.13 F52B10.15 F52B11.2 F52B11.5 F52B11.8 F52C9.10 F52C9.t1 F52D10.12 F52D10.13 F52D10.7 F52D4.1 F52E10.10 F52E10.12
F52E10.7 F52E10.8 F52E10.t1 F52E10.t3 F52E10.t4 F52E10.t5 F52H2.10 F52H2.14 F52H2.5 F52H2.9 F52H2.t1 F52H2.t2 F53A2.9 F53B6.11 F53B6.t1 F53C11.4 F53C11.5 F53C3.1 F53C3.6 F53E10.1 F53E10.6 F53F10.7 F53F4.12 F53F8.10 F53F8.5
F53F8.t1 F53G12.12 F53G12.16 F53H4.4 F54A3.10 F54B11.5 F54C4.4 F54C8.10 F54C8.8 F54C8.9 F54C9.12 F54C9.14 F54C9.16 F54C9.17 F54C9.3 F54D10.5 F54D11.4 F54D5.22 F54D5.7 F54D5.9 F54D8.6 F54D8.7 F54E4.14 F54E4.17 F54E4.3
F54E4.5 F54E7.10 F54E7.11 F54F11.6 F54F2.13 F54F7.12 F54F7.13 F54F7.t1 F54F7.t2 F54H12.9 F54H5.10 F55A11.1 F55A11.10 F55A11.11 F55A11.13 F55A12.16 F55A12.5 F55B11.4 F55C10.8 F55C9.11 F55F10.1 F55F3.6 F55F3.8 F55F3.t1 F55F3.t2
F55F8.3 F55G1.6 F55G7.1 F55G7.6 F55G7.t1 F55G7.t2 F55H12.7 F56A12.11 F56A12.5 F56A12.6 F56A12.8 F56A8.10 F56A8.3 F56B3.11 F56C11.3 F56C3.3 F56C3.7 F56C3.t1 F56C9.10 F56D12.10 F56E3.6 F56F10.1 F56F3.10 F56F3.11 F56F3.t1
F56F4.10 F56F4.11 F56F4.t2 F56G4.6 F56H11.11 F56H11.8 F56H6.14 F56H6.15 F56H6.16 F56H6.17 F56H6.2 F56H9.2 F57A10.2 F57A8.1 F57B10.17 F57B9.1 F57C12.2 F57C2.5 F57F5.7 F57F5.t1 F57G12.1 F57G12.6 F57G8.12 F57G8.13 F57G8.t1
F57G8.t3 F57G8.t4 F58A3.6 F58A4.6 F58B3.6 F58D5.10 F58D5.11 F58D5.12 F58D5.13 F58D5.t1 F58F12.1 F58G1.11 F58G1.2 F58G1.9 F58H1.3 F59A1.18 F59A2.5 F59A6.11 F59A7.8 F59B1.8 F59C12.10 F59C12.11 F59C12.7 F59C12.9 F59C12.t1
F59C12.t2 F59C12.t3 F59C6.15 F59C6.18 F59C6.19 F59D12.13 F59D12.9 F59E12.14 F59F5.9 F59G1.11 F59G1.4 faah-3 fahd-1 famh-136 fan-1 far-4 farl-11 fars-1 fars-3 fat-3 fau-1 fbp-1 fbxa-106 fbxa-126 fbxa-134
fbxa-153 fbxa-167 fbxa-175 fbxa-176 fbxa-180 fbxa-190 fbxa-20 fbxa-215 fbxa-3 fbxa-34 fbxa-37 fbxa-4 fbxa-71 fbxa-90 fbxa-99 fbxb-58 fbxb-7 fbxb-72 fbxb-85 fbxb-88 fbxc-19 fbxc-23 fbxc-33 fbxc-44 fbxl-2
fbxl-3 fcd-2 fce-2 fcho-1 fdx-2 fem-1 fib-1 fic-1 figl-1 fil-1 fip-1 fipr-17 fipr-27 fitm-2 fkb-1 fkb-2 fkb-6 fkb-7 fkh-7 flap-1 flcn-1 fld-1 flh-1 fli-1 flp-23
flwr-1 fntb-1 fre-1 frg-1 frl-1 frm-10 frpr-14 ftt-2 fubl-2 fubl-3 fum-1 fust-1 fzo-1 fzy-1 gad-1 gap-3 garr-1 gasr-8 gbas-1 gcc-1 gclm-1 gcn-1 gcn-2 gcsh-2 gcy-11
gcy-25 gcy-33 gcy-35 gda-1 gdi-1 gei-14 gei-6 gei-8 gex-2 gex-3 gex-4 gfi-3 gfm-1 gfrl-1 gid-1 gid-7 gid-8 git-1 glb-34 gld-3 gldi-2 gldi-3 gldi-8 glel-1 glh-2
glit-1 gln-3 gln-5 gln-6 glo-4 glp-4 glr-6 glr-7 gly-13 gly-9 gmeb-1 gmn-1 gmps-1 gna-1 gob-1 golg-4 gon-14 gon-4 gpa-1 gpa-7 gpa-9 gpap-1 gpc-2 gpd-1 gpd-2
gphr-1 gpi-1 gpr-2 gras-1 grk-1 grld-1 grp-1 grwd-1 gsa-1 gskl-2 gsox-1 gsp-2 gsr-1 gss-1 gst-20 gst-27 gst-29 gst-33 gst-42 gst-43 gst-9 gsy-1 gtbp-1 gtf-2E2 gtsf-1
gut-2 gyf-1 gyg-2 H03A11.10 H03A11.8 H03A11.9 H04D03.2 H05C05.1 H06A10.1 H06A10.3 H06A10.t1 H06H21.11 H06I04.11 H06I04.13 H06I04.8 H06I04.9 H08J11.11 H08J11.13 H08J11.t3 H08J11.t4 H08J11.t5 H08M01.1 H09I01.2 H10E21.1 H11E01.2
H13N06.10 H13N06.7 H13N06.9 H14A12.3 H14A12.8 H14E04.2 H24G06.2 H25K10.2 H25K10.4 H27M09.5 H27M09.6 H27M09.7 H28G03.2 H34I24.2 H35B03.2 H35N09.2 H35N09.3 H35N09.t1 H35N09.t2 H36N01.1 H36N01.4 H37A05.6 H40L08.1 H40L08.4 H41C03.3
H42K12.3 hach-1 hadb-1 haf-3 haf-6 hal-3 haps-1 har-1 hars-1 hasp-1 hat-1 hcp-1 hcp-3 hcp-4 hcp-6 hda-1 hda-11 hda-6 hecd-1 hel-1 herd-1 heri-1 hex-3 hgap-1 hgap-2
hgo-1 hid-1 hil-2 hil-4 hil-5 hil-7 him-10 him-17 him-3 him-5 hinf-1 hint-3 hip-1 hira-1 his-24 his-26 his-3 his-31 his-32 his-37 his-4 his-42 his-46 his-48 his-5
his-58 his-59 his-6 his-60 his-61 his-62 his-63 his-64 his-65 his-67 his-68 hlh-11 hlh-30 hlh-31 hmg-1.1 hmg-1.2 hmg-11 hmg-12 hmg-20 hmg-4 hmg-6 hmgs-1 hmit-1.3 hmp-1 hpa-1
hphd-1 hpo-11 hpo-12 hpo-18 hpo-29 hpo-34 hpo-35 hpo-36 hpo-9 hpr-17 hpr-9 hrde-1 hrg-1 hrg-9 hrpa-1 hrpf-1 hrpf-2 hrpk-1 hrpl-1 hrpr-1 hrpu-1 hrpu-2 hsb-1 hsd-2 hsf-2
